propantheline
Homo sapiens, DSigDB

Evidence: ChEMBL activity

Targets (3):
- CYP1A2 (cytochrome P450 family 1 subfamily A member 2): AC50 12589.2 nM
- CYP2D6 (cytochrome P450 family 2 subfamily D member 6 (gene/pseudogene)): AC50 1258.93 nM; Potency 31622.8 nM; Potency 1258.9 nM; AC50 31622.8 nM
- NFE2L2 (NFE2 like bZIP transcription factor 2): Potency 5173.5 nM
